# GOBP_CELL_ACTIVATION_INVOLVED_IN_IMMUNE_RESPONSE

Organism: Homo sapiens
Source: MSigDB 2026.2.Hs, GO biological process

cell activation involved in immune response

Members (277):
ADAM10, ADGRE2, ADORA3, ANXA1, ANXA3, AP1G1, APP, ASCL2, BATF, BRD2, BRD4, BTK, CBL, CCL19, CCL3, CCR2, CCR6, CD160, CD177, CD180, CD19, CD1C, CD244, CD300A, CD40LG,
CD46, CD69, CD74, CD80, CD81, CD84, CD86, CDH17, CEACAM1, CHGA, CLCF1, CLNK, CORO1A, CR1, CRACR2A, CX3CR1, DDRGK1, DLL1, DNASE1, DNASE1L3, DOCK10, DOCK11, DOCK2, DYSF, EIF2AK4,
ENPP3, ENTPD7, EOMES, EP300, EXOSC3, EXOSC6, F2RL1, FCER1A, FCER1G, FCGR2B, FCGR3A, FER, FERRY3, FES, FGR, FOXP3, GAB2, GAPT, GATA1, GATA2, GATA3, GBF1, GNAI1, GNAQ, GPR15LG,
GPR183, GRN, GRP, HAVCR2, HLA-DMB, HLA-DRA, HLA-DRB1, HLA-F, HMCES, HMGB1, HSPD1, ICAM1, IFI35, IFNA10, IFNA14, IFNA16, IFNA17, IFNA2, IFNA21, IFNA4, IFNA5, IFNA6, IFNA7, IFNA8, IFNB1,
IFNE, IFNG, IFNK, IFNL1, IFNW1, IGHE, IL10, IL12B, IL12RB1, IL18, IL18R1, IL18RAP, IL1B, IL1R1, IL1RAP, IL2, IL21, IL23A, IL23R, IL27, IL33, IL4, IL40, IL6, IL6R,
IL6ST, IRF4, IRF8, ITGAL, ITGAM, ITGB2, JAK1, JAK3, JMJD1C, JUNB, KARS1, KIT, KLRC2, KLRF2, KMT2A, KMT5B, KMT5C, LAMP1, LBP, LCP1, LEF1, LFNG, LGALS1, LGALS3, LGALS9,
LIG4, LILRA2, LILRB1, LOXL3, LRP1, LY9, LYN, MAD2L2, MALT1, MDK, MEN1, MFNG, MILR1, MIR21, MLH1, MRGPRX2, MSH2, MSH6, MTOR, MYB, NBN, NCKAP1L, NFKBID, NFKBIZ, NKG7,
NLRP3, NMI, NOTCH2, NR4A3, OPA1, PARP3, PAXIP1, PCK1, PCYT1A, PDPK1, PHF14, PIK3CD, PIK3CG, PLA2G3, PLCG2, PLXNA1, PMS2, POU2AF1, PRKCZ, PSEN1, PSMA1, PSMA2, PSMA3, PSMA4, PSMA5,
PSMA6, PSMA7, PSMB1, PSMB10, PSMB2, PSMB3, PSMB4, PSMB8, PSMB9, PTK2B, PTPN6, PYCARD, RAB44, RAC2, RAG2, RARA, RC3H1, RC3H2, RIF1, RNF168, RNF8, RORA, RORC, S100A13, SANBR,
SBNO2, SCN11A, SEMA4A, SEMA6D, SH2D1B, SHLD1, SHLD2, SHLD3, SLAMF1, SLAMF6, SLC11A1, SLC15A4, SLC18A2, SMAD7, SNAP23, SNX4, SOCS3, SOCS5, SPHK2, SPI1, SPN, ST3GAL1, STAT3, STAT4, STAT5A,
STX11, STX4, STXBP1, STXBP2, STXBP3, SUPT6H, SYK, TAC1, TAOK3, TBX21, TCIM, TFRC, TGFB1, TMEM98, TNF, TNFSF13, TNFSF18, TNFSF4, TP53BP1, TREM2, TYROBP, UNC13D, VAMP2, VAMP7, VAMP8,
XBP1, ZC3H12A

Exact source: GO:0002263
